Organism: Rattus norvegicus
Source: Rat Genome Database disease ontology annotations
Evidence codes: ISO sequence orthology

Genes annotated directly (1):
- Cdca7 (cell division cycle associated 7): ISO from OMIM; ISO from ClinVar PMID:25741868

Disease: immunodeficiency-centromeric instability-facial anomalies syndrome 3
An immunodeficiency-centromeric instability-facial anomalies syndrome characterized by autosomal recessive inheritance, recurrent infections in childhood and variable dysmorphic facial features that has material basis in homozygous mutation in the CDCA7 gene on chromosome 2q31.
Identifier: DOID:0090010
Synonyms: CDCA7-related condition; ICF3; ICF syndrome 3
Parent terms: is a immunodeficiency-centromeric instability-facial anomalies syndrome
